microRNA set: piRNA biosynthetic process
Species: Homo sapiens
Database: miEAA, miRPathDB GO Biological process mature

microRNAs (4):
hsa-miR-455-5p, hsa-miR-548ap-3p, hsa-miR-548aa, hsa-miR-548t-3p
